# autosomal recessive nonsyndromic deafness 70

Organism: Rattus norvegicus
Source: Alliance of Genome Resources disease annotations
Evidence codes: IEA electronic annotation

An autosomal recessive nonsyndromic deafness that has material basis in mutation in the PNPT1 gene on chromosome 2p16.

Associated genes (1):
- Pnpt1 (polyribonucleotide nucleotidyltransferase 1): implicated via orthology, IEA based on PNPT1 (Hsa)

Identifier: DOID:0110521
Synonyms: autosomal recessive deafness 70; autosomal recessive deafness 70, with or without adult-onset neurodegeneration; AUTOSOMAL RECESSIVE NONSYNDROMIC HEARING LOSS 70; DFNB70
Parent terms: is a autosomal recessive nonsyndromic deafness
